Organism: Homo sapiens
Source: Enrichr library Epigenomics Roadmap HM ChIP-seq
Set type: genes marked by a histone modification in a cell type, from ChIP-seq
Resource: http://www.roadmapepigenomics.org/

Genes (58):
- ABHD16B (abhydrolase domain containing 16B)
- AGER (advanced glycosylation end-product specific receptor)
- AMT (aminomethyltransferase)
- AUP1 (AUP1 lipid droplet regulating VLDL assembly factor)
- CATSPER2 (cation channel sperm associated 2)
- CD24 (CD24 molecule)
- CPT1B (carnitine palmitoyltransferase 1B)
- CYB561D1 (cytochrome b561 family member D1)
- DNASE1L2 (deoxyribonuclease 1 like 2)
- ELMO3 (engulfment and cell motility 3)
- ENDOU (endonuclease, poly(U) specific)
- FSCN3 (fascin actin-bundling protein 3)
- GDPD3 (glycerophosphodiester phosphodiesterase domain containing 3)
- GPR146 (G protein-coupled receptor 146)
- GPR174 (G protein-coupled receptor 174)
- HTRA2 (HtrA serine peptidase 2)
- JMJD8 (jumonji domain containing 8)
- MAB21L2 (mab-21 like 2)
- MATN1 (matrilin 1)
- MIR103A2 (microRNA 103a-2)
- MIR106B (microRNA 106b)
- MIR107 (microRNA 107)
- MIR1231 (microRNA 1231)
- MIR144 (microRNA 144)
- MIR195 (microRNA 195)
- MIR25 (microRNA 25)
- MIR29A (microRNA 29a)
- MIR29B1 (microRNA 29b-1)
- MIR3064 (microRNA 3064)
- MIR30D (microRNA 30d)
- MIR451A (microRNA 451a)
- MIR451B (microRNA 451b)
- MIR497 (microRNA 497)
- MIR671 (microRNA 671)
- MIR93 (microRNA 93)
- MIRLET7D (microRNA let-7d)
- PASD1 (PAS domain containing repressor 1)
- PHLPP2 (PH domain and leucine rich repeat protein phosphatase 2)
- PIK3C2A (phosphatidylinositol-4-phosphate 3-kinase catalytic subunit type 2 alpha)
- PIK3CB (phosphatidylinositol-4,5-bisphosphate 3-kinase catalytic subunit beta)
- PNLDC1 (PARN like ribonuclease domain containing exonuclease 1)
- SCAPER (S-phase cyclin A associated protein in the ER)
- SEMA4D (semaphorin 4D)
- SLC16A7 (solute carrier family 16 member 7)
- SNORA64 (small nucleolar RNA, H/ACA box 64)
- SPDYE4 (speedy/RINGO cell cycle regulator family member E4)
- SRGAP2 (SLIT-ROBO Rho GTPase activating protein 2)
- SYCP3 (synaptonemal complex protein 3)
- TAS2R4 (taste 2 receptor member 4)
- TSPYL1 (TSPY like 1)
- TSPYL6 (TSPY like 6)
- TSSK4 (testis specific serine kinase 4)
- TSTD1 (thiosulfate sulfurtransferase like domain containing 1)
- YPEL3 (yippee like 3)
- ZMAT2 (zinc finger matrin-type 2)
- ZNF654 (zinc finger protein 654)
- ZNF865 (zinc finger protein 865)
- ZNHIT2 (zinc finger HIT-type containing 2)

Gene list: H3K36me3 CD19 Primary Cells
